microRNA set: forebrain radial glial cell differentiation (GO:0021861)
Species: Rattus norvegicus
Database: miEAA, GO Annotations indirect mature

microRNAs (2):
- rno-miR-133a-5p
- rno-miR-141-3p
